# positive regulation of membrane potential

Organism: Homo sapiens
Source: Harmonizome dataset GO Biological Process Annotations 2023
Set type: biological process
Association: gene-biological process associations from curated gene annotations
Measurement: association by literature curation

Any process that activates or increases the frequency, rate or extent of establishment or extent of a membrane potential, the electric potential existing across any membrane arising from charges in the membrane itself and from the charges present in the media on either side of the membrane. (Gene Ontology, GO_0045838)

Genes (8):
- AKT1 (AKT serine/threonine kinase 1)
- AKT2 (AKT serine/threonine kinase 2)
- ANK3 (ankyrin 3)
- BAD (BCL2 associated agonist of cell death)
- GLRX (glutaredoxin)
- MTLN (mitoregulin)
- TCL1A (TCL1 family AKT coactivator A)
- VCP (valosin containing protein)

Link: http://amigo.geneontology.org/amigo/term/GO_0045838
